Gene list: vasopressin
Organism: Homo sapiens
Source: Harmonizome dataset GeneRIF Biological Term Annotations
Set type: biological term
Association: gene-biological term associations from literature-supported statements describing functions of genes
Measurement: association by literature curation
A family of cyclic nonapeptide hormones found in most mammals. Synthesised in the hypothalamus and stored in the post-pituitary, vasopressins play a key role in homeostasis, particularly in regulating the body's water content. Together with the similar neuropeptide oxytocin, they are believed to influence social cognition and behaviour. (Chemical Entities of Biological Interest Ontology, CHEBI_9937)

Genes (23):
- AKT1 (AKT serine/threonine kinase 1)
- APLN (apelin)
- AQP2 (aquaporin 2)
- AVP (arginine vasopressin)
- AVPR1A (arginine vasopressin receptor 1A)
- AVPR1B (arginine vasopressin receptor 1B)
- AVPR2 (arginine vasopressin receptor 2)
- C1QBP (complement C1q binding protein)
- DERL1 (derlin 1)
- HSD11B2 (hydroxysteroid 11-beta dehydrogenase 2)
- LNPEP (leucyl and cystinyl aminopeptidase)
- NPPA (natriuretic peptide A)
- NPPB (natriuretic peptide B)
- NPSR1 (neuropeptide S receptor 1)
- NTS (neurotensin)
- OXT (oxytocin/neurophysin I prepropeptide)
- OXTR (oxytocin receptor)
- PTGFR (prostaglandin F receptor)
- SLCO3A1 (solute carrier organic anion transporter family member 3A1)
- TH (tyrosine hydroxylase)
- USF1 (upstream transcription factor 1)
- VCP (valosin containing protein)
- VEGFA (vascular endothelial growth factor A)
